Relations of Homo sapiens SMPD2 in curated interaction databases, through Pathway Commons

SMPD2 interacts with ANAPC10 (IntAct/BioGRID) [PMID 26186194, 28514442]; ARFIP1 (IntAct/BioGRID) [PMID 32296183]; BCKDK (IntAct/BioGRID) [PMID 32707033]; C3orf52 (BioGRID) [PMID 33961781]; CCN1 (IntAct/BioGRID) [PMID 32296183]; CD1B (BioGRID) [PMID 33961781]; CD300C (BioGRID) [PMID 33961781]; CDK6 (IntAct/BioGRID) [PMID 32707033]; CDKL3 (IntAct/BioGRID) [PMID 32707033]; CDY2A (IntAct/BioGRID) [PMID 24981860]; CDY2B (IntAct/BioGRID) [PMID 24981860]; CIB1 (BioGRID) [PMID 33961781]; COQ8A (IntAct/BioGRID) [PMID 32296183]; EDNRA (BioGRID) [PMID 33961781]; EEF2K (IntAct/BioGRID) [PMID 32707033]; ENTREP3 (IntAct/BioGRID) [PMID 28514442]; FNTB (IntAct/BioGRID) [PMID 26186194, 28514442, 33961781]; GAD2 (IntAct/BioGRID) [PMID 32296183]; GPAA1 (BioGRID) [PMID 33961781]; GRIN2A (BioGRID) [PMID 33961781]; GRK4 (IntAct/BioGRID) [PMID 32707033]; HARS2 (BioGRID) [PMID 33961781]; HLA-DMB (BioGRID) [PMID 33961781]; HLA-DPB1 (BioGRID) [PMID 33961781]; HLA-DQA1 (BioGRID) [PMID 26186194].
SMPD2 interacts with HLA-DRA (BioGRID) [PMID 33961781]; HNF4A (BIND) [PMID 14988562]; HSD17B11 (BioGRID) [PMID 34079125]; IL22RA1 (BioGRID) [PMID 33961781]; JAK3 (IntAct/BioGRID) [PMID 32707033]; KCNC4 (IntAct/BioGRID) [PMID 28514442, 33961781]; KCNMB3 (BioGRID) [PMID 33961781]; LAMP5 (BioGRID) [PMID 33961781]; LRRC32 (IntAct/BioGRID) [PMID 28514442, 33961781]; LRRTM1 (IntAct/BioGRID) [PMID 28514442, 33961781]; MANSC1 (BioGRID) [PMID 33961781]; MARCHF4 (BioGRID) [PMID 33961781]; MTHFR (IntAct/BioGRID) [PMID 26186194, 28514442, 33961781]; NDRG4 (IntAct/BioGRID) [PMID 32296183]; NKAIN1 (BioGRID) [PMID 33961781]; NMUR2 (BioGRID) [PMID 33961781]; OR10H2 (BioGRID) [PMID 33961781]; OTULINL (BioGRID) [PMID 31056421]; PBX3 (IntAct/BioGRID) [PMID 32296183]; PCDHA11 (BioGRID) [PMID 33961781]; PCDHA3 (IntAct/BioGRID) [PMID 28514442, 33961781]; PCDHAC2 (IntAct/BioGRID) [PMID 28514442, 33961781]; PCDHB16 (IntAct/BioGRID) [PMID 28514442, 33961781]; PCDHB7 (IntAct/BioGRID) [PMID 28514442, 33961781]; PCDHGA5 (IntAct/BioGRID) [PMID 28514442, 33961781].
SMPD2 interacts with PCDHGB2 (BioGRID) [PMID 33961781]; PCDHGB4 (IntAct/BioGRID) [PMID 28514442, 33961781]; PCDHGC4 (BioGRID) [PMID 33961781]; PCK1 (BioGRID) [PMID 33961781]; PGRMC2 (IntAct/BioGRID) [PMID 32296183]; PIGS (BioGRID) [PMID 33961781]; PIK3CG (HPRD) [PMID 11238738]; PITPNC1 (IntAct/BioGRID) [PMID 32296183]; PLVAP (IntAct/BioGRID) [PMID 26186194, 28514442, 33961781]; PRKAG2 (IntAct/BioGRID) [PMID 32707033]; REEP5 (BioGRID) [PMID 33961781]; RPN2 (IntAct/BioGRID) [PMID 28514442, 33961781, 34079125]; RTN3 (BioGRID) [PMID 33961781]; RTN4 (BioGRID) [PMID 33961781]; RXFP1 (BioGRID) [PMID 33961781]; SCAP (BioGRID) [PMID 33961781]; SCYL1 (IntAct/BioGRID) [PMID 32707033]; SH3GLB1 (IntAct) [PMID 32814053]; SLC10A1 (IntAct/BioGRID) [PMID 32296183]; SLC22A2 (BioGRID) [PMID 33961781]; SLC30A9 (BioGRID) [PMID 33961781]; SLC7A8 (IntAct/BioGRID) [PMID 32296183]; SRPRB (BioGRID) [PMID 26186194]; STAR (IntAct/BioGRID) [PMID 32296183]; STK24 (IntAct/BioGRID) [PMID 32707033].
SMPD2 interacts with TEX28 (IntAct/BioGRID) [PMID 28514442, 33961781]; TEX28P1 (IntAct/BioGRID) [PMID 28514442, 33961781]; TEX28P2 (IntAct/BioGRID) [PMID 28514442, 33961781]; TMED2 (BioGRID) [PMID 33961781]; TMED5 (BioGRID) [PMID 33961781]; TMED6 (IntAct/BioGRID) [PMID 28514442, 33961781]; TMED7 (BioGRID) [PMID 33961781]; TMEM14B (IntAct/BioGRID) [PMID 32296183]; TMEM167B (IntAct/BioGRID) [PMID 32296183]; TMEM30A (IntAct/BioGRID) [PMID 26186194, 28514442, 33961781]; TMEM31 (BioGRID) [PMID 32296183]; TTYH1 (BioGRID) [PMID 33961781]; ZDHHC12 (BioGRID) [PMID 33961781]; ZNRF4 (IntAct/BioGRID) [PMID 28514442, 33961781].